FAR/SIP/STRIPAK complex
Mus musculus, Gene Ontology annotations

A conserved protein phosphatase type 2A complex which contains a protein phosphatase type 2A, a protein phosphatase regulatory subunit, a striatin, an FHA domain protein and other subunits (at least six proteins). In fission yeast this complex negatively regulate the septation initiation network at the spindle pole body.

Identifier: GO:0090443
Synonyms: SIN inhibitory phosphatase (SIP) complex; SIN inhibitory phosphatase complex; SIP complex; striatin interacting phosphatase and kinase complex
Parent terms: is a protein-containing complex
Aspect: cellular component
Evidence codes: IBA biological aspect of ancestor; IDA direct assay; IEA electronic annotation; ISO sequence orthology; ISS sequence or structural similarity

Genes annotated directly (10):
- Ppp2r1a (protein phosphatase 2, regulatory subunit A, alpha): part of, ISS; ISO
- Strn3 (striatin, calmodulin binding protein 3): part of, ISS; IBA; ISO
- Strn (striatin, calmodulin binding protein): part of, IBA; IEA; ISO
- Strn4 (striatin, calmodulin binding protein 4): part of, ISS; IBA; IEA; ISO
- Strip2 (striatin interacting protein 2): part of, ISS; IBA; IEA; ISO
- Slmap (sarcolemma associated protein): part of, ISS; ISO
- Cttnbp2 (cortactin binding protein 2): part of, IDA PMID:23015759
- Strip1 (striatin interacting protein 1): part of, ISS; IBA; IEA; ISO
- Ppp2ca (protein phosphatase 2 (formerly 2A), catalytic subunit, alpha isoform): part of, IEA; ISO
- Pdcd10 (programmed cell death 10): part of, IBA; ISO

Genes annotated directly: part of, ISS; IEA; ISO (7):
Ppp2cb, Mob4, Stk25, Cttnbp2nl, Sike1, Stk24, Stk26
